Organism: Mus musculus
Source: miEAA, miRPathDB GO Biological process mature

microRNAs (2):
mmu-miR-135b-5p mmu-miR-135a-5p

microRNA set: tissue morphogenesis
